# REMIFENTANIL

Organism: Homo sapiens
Source: DSigDB
Evidence: text mining of abstracts

Genes named with it (21):
- ALB (albumin): PMID 24527444, 20056436, 20102552, 23622600, 22841233
- ARSA (arylsulfatase A): PMID 24250976, 20345421, 20499800, 22705968, 20873098, 21526662
- BAG3 (BAG cochaperone 3): PMID 22310192, 21600129, 21600128, 22701339, 23400975, 23110290
- BCL2 (BCL2 apoptosis regulator): PMID 19681651, 19944681, 19944681, 21392805, 23609459
- CASP3 (caspase 3): PMID 21860753, 21392805, 24190484, 24781573, 23028840, 23028840
- CFB (complement factor B): PMID 23368883, 22440314, 24149580, 20622686, 24554548, 20715737
- FEZF1 (FEZ family zinc finger 1): PMID 21935686, 23075763, 24499959, 21786528, 22111361, 22057309
- FLVCR1 (FLVCR choline and heme transporter 1): PMID 23294158, 21441549, 22057875, 22175165, 20008859, 20394251
- GRIN2B (glutamate ionotropic receptor NMDA type subunit 2B): PMID 22301064, 24076088, 24769228, 24147079, 24651239
- HBB (hemoglobin subunit beta): PMID 21214710, 22492188, 22164962, 21474028, 23622600, 22841233
- IL6 (interleukin 6): PMID 24941841, 22379941, 21979104, 21399490, 21969194, 19757155
- INS (insulin): PMID 23869185, 21520591, 21602751, 23837943, 23382975
- MAPK3 (mitogen-activated protein kinase 3): PMID 22025495, 22207192, 19681651, 19917879, 19944681, 22015431
- OPRM1 (opioid receptor mu 1): PMID 23045652, 21802658, 23503369, 23503369, 23402298, 19906886
- OPTN (optineurin): PMID 21979104, 21399490, 21301891, 21150855, 22229650, 23480345
- PLXNA3 (plexin A3): PMID 21443641, 21623389, 23798067, 20299348, 23567483, 24557102
- POMC (proopiomelanocortin): PMID 22973178, 24197291, 23090102, 20522354, 24621826, 23837943
- PR@: PMID 20077774, 20169954, 22126894, 24624271, 22174346, 21982167
- SGSM3 (small G protein signaling modulator 3): PMID 23314499, 21748205, 22952103, 21600104, 20175241, 22833817
- TNF (tumor necrosis factor): PMID 24941841, 23608616, 21301891, 21857497, 24794447, 24190484
- VIPR1 (vasoactive intestinal peptide receptor 1): PMID 21600128, 22251106, 21919375, 23494090, 23857041, 21743068
